Organism: Homo sapiens
Source: MSigDB 2026.2.Hs, Reactome pathways

Members (145):
RPLP0, TCF25, PSMA2, PSMD13, RPS20, RPS29, RPS17, ZNF598, RPL18A, RPL23, UBE2D1, RPL29, RPS13, RPL12, RBX1, RPL21, RPL7, PSMD14, TRIP4, RPL15, RPL31, PSMA7, RPL9, PSMC5, ELOB,
PSMA1, PSMC4, FAU, RPL19, PSMD7, RPS4X, RPL28, PSMB4, PSMB7, UBE2D2, RPL10L, PSMA6, PSMA4, RPL38, RPS12, RPS7, RPS27, RPS24, RPS8, LTN1, RPS16, PSMB5, PSMA3, RPL6, RPL36AL,
RPL39L, SEM1, RPS19, RPL36, RPLP2, RPS4Y1, RPL39, RPL41, KLHDC10, RPL13, RPL13A, RPS18, RPL26L1, RCHY1, RPS27L, RPL7A, RPS9, NEMF, RPS2, RPL35A, RPL3, PSMD3, RPL36A, PSMB2, RPS23,
RPL24, RPS26, RPS14, ASCC3, UBB, RPL4, RPS3A, RPS5, UBE2D3, PSMD1, RPL26, UBA52, PSMC6, ANKZF1, RPL34, RPS25, RPL18, ASCC2, RPS3, RPS6, RPS27A, RPL27, PSMA5, RPL30, RPSA,
RPS21, ADRM1, RPL14, RPL32, RPL23A, PSMB1, RPS15, PSMB3, PSMD12, VCP, RPL10, RPL22L1, RPS4Y2, PSMD6, PSMD11, RPS11, PSMD8, RPL27A, RPL17, PSMC3, RPL11, PSMD2, PELO, RPL37A, RPS15A,
RPL37, RPL3L, UBC, ELOC, RPS10, PSMB6, NPLOC4, ABCE1, PSMC1, CUL2, RPL10A, RPL8, HBS1L, RPL35, RPL22, UFD1, RPL5, RPS28, PSMC2, RPLP1

Gene list: REACTOME_RIBOSOME_ASSOCIATED_QUALITY_CONTROL
Ribosome-associated quality control
Exact source: R-HSA-9948299
